Perrault syndrome 7
Homo sapiens, Alliance of Genome Resources disease annotations

A Perrault syndrome that is characterized by sensorineural hearing loss and ovarian insufficiency in females and that has material basis in compound heterozygous or homozygous mutation in the DAP3 gene on chromosome 1q22.

Identifier: DOID:0061073
Synonyms: PRLTS7
Parent terms: is a Perrault syndrome
Evidence codes: IAGP association of genotype and phenotype

Associated genes (1):
- DAP3 (death associated protein 3): implicated, IAGP
